Organism: Homo sapiens
Source: RegNetwork

Targets (8):
- CCDC85B (coiled-coil domain containing 85B)
- EHMT2 (euchromatic histone lysine methyltransferase 2)
- KRTAP4-12 (keratin associated protein 4-12)
- LURAP1 (leucine rich adaptor protein 1)
- MDFI (MyoD family inhibitor)
- SET (SET nuclear proto-oncogene)
- THAP11 (THAP domain containing 11)
- TRAF2 (TNF receptor associated factor 2)

Regulator: THAP7 (THAP domain containing 7)
